Organism: Homo sapiens
Source: Harmonizome dataset DisGeNET Gene-Disease Associations
Set type: disease
Association: gene-disease associations curated from genetic association studies
Measurement: genetic association by data aggregation from genome-wide association and other genetic association studies

Genes (14):
ATM, BCL2, BCR, CDKN1B, CDKN2A, CIB1, IFNA1, IFNA13, MLH1, MYC, NRAS, PDLIM7, RTEL1, TP53

Gene list: Childhood Immunoblastic Lymphoma
Link: https://www.disgenet.org/browser/0/1/0/C0278844
